Brain cancer
Homo sapiens, Enrichr library Jensen DISEASES

Set type: genes associated with a disease
Resource: http://diseases.jensenlab.org/

Genes (25):
CDKN2B CSF1R EGFR FBXO11 ITGB8 KXD1 LRRC31 MTAP MUC21 PDE2A PHLDB1 PTGER4 RGS3 RTEL1-TNFRSF6B SASS6 SHANK2 SLC35A3 SLC71A1 SLC8A1 SMYD3 SSBP2 TERT TNFRSF21 TNPO3 TRMT13
